glycerophospholipase activity
Danio rerio, ZFIN single-gene phenotypes, by affected structure or process

Catalysis of the hydrolysis of a glycerophospholipid.

Identifier: GO:0004620
Synonyms: glycerophospholipid hydrolase activity
Parent terms: is a phospholipase activity
Aspect: molecular function

Genes whose perturbation gives this phenotype (2):
- vps51 (VPS51 subunit of GARP complex): (disrupted) vps51<p9emcf/p9emcf> ZDB-PUB-081217-10
- ptf1a (pancreas associated transcription factor 1a): (disrupted) WT + MO1-ptf1a ZDB-PUB-081217-10
